Organism: Homo sapiens
Source: Harmonizome dataset HMDB Metabolites of Enzymes
Set type: metabolite
Association: protein-metabolite associations by manual literature curation
Measurement: association by literature curation

Genes (34):
APOA1, APOA4, APOA5, APOB, APOC3, APOE, CD36, CEL, CES1, CETP, CPT1A, CPT1B, CPT2, DGAT1, DGAT2, LIPA, LIPC, LIPE, LIPF, LIPG, LPL, MGLL, MOGAT1, MOGAT2, MOGAT3,
MTTP, P4HB, PLB1, PNLIP, PNLIPRP1, PNLIPRP2, PNPLA3, PNPLA4, SLC27A1

Gene set: TG(22:5(4Z,7Z,10Z,13Z,16Z)/14:0/20:4(8Z,11Z,14Z,17Z))
Link: http://www.hmdb.ca/metabolites/HMDB54912
